EIF3E (Homo sapiens): relations recorded in curated interaction databases

EIF3E interacts with A1BG (BIND) [PMID 16141075]; AAR2 (BioGRID) [PMID 28515276]; AATF (BioGRID) [PMID 31363146]; ABCE1 (BioGRID) [PMID 35271311]; ACTB (IntAct) [PMID 15047060]; AGR2 (BioGRID) [PMID 30575818]; AKTIP (BioGRID) [PMID 27512140]; ANGEL1 (BioGRID) [PMID 24981860]; ANKHD1 (BioGRID) [PMID 34133714]; ANP32A (BioGRID) [PMID 26344197]; ANXA1 (IntAct) [PMID 15047060]; ANXA2 (IntAct) [PMID 15047060]; ANXA6 (IntAct) [PMID 15047060]; ARF6 (IntAct) [PMID 17353931]; ATG12 (IntAct) [PMID 17353931]; ATG16L1 (BioGRID) [PMID 30196744, 37689310]; ATM (BioGRID) [PMID 22508697]; ATP5F1A (IntAct) [PMID 15047060]; BAP1 (BioGRID) [PMID 35446349]; BIRC3 (BioGRID) [PMID 30948266]; BLM (IntAct/BioGRID) [PMID 26496610]; BMI1 (IntAct/BioGRID) [PMID 34316702]; BRCA1 (BioGRID) [PMID 26831064]; BRIX1 (IntAct/BioGRID) [PMID 26496610]; BRWD1 (IntAct/BioGRID) [PMID 26496610].
EIF3E interacts with C12orf43 (IntAct/BioGRID) [PMID 26496610]; C4orf19 (IntAct/BioGRID) [PMID 25416956, 31515488]; CAPRIN1 (BioGRID) [PMID 35271311]; CAPZB (BioGRID) [PMID 35271311]; CCNF (BioGRID) [PMID 36114006]; CD4 (IntAct) [PMID 15047060]; CD74 (IntAct/BioGRID) [PMID 30833792]; CD81 (BioGRID) [PMID 23463506]; CDH1 (BioGRID) [PMID 25468996]; CDK2 (BioGRID) [PMID 21319273]; CFTR (IntAct/BioGRID) [PMID 26618866, 31324722, 36012204]; CGGBP1 (IntAct/BioGRID) [PMID 26496610]; CHMP4B (BioGRID) [PMID 31586073]; CHMP4C (BioGRID) [PMID 31586073]; CIC (BioGRID) [PMID 29844126]; CIT (BioGRID) [PMID 31586073]; CMTR1 (BioGRID) [PMID 30320910]; CNTF (IntAct/BioGRID) [PMID 17353931]; COPS2 (BioGRID) [PMID 16045761]; COPS6 (BioGRID/HPRD) [PMID 12220626]; COPS7A (HPRD) [PMID 12220626]; COPS7B (HPRD) [PMID 12220626]; COPS8 (HPRD) [PMID 12220626]; CRYAA (IntAct) [PMID 32814053]; CSN3 (BioGRID) [PMID 12220626].
EIF3E interacts with CSNK2A1 (BioGRID) [PMID 36736316]; CSNK2A2 (IntAct/BioGRID) [PMID 26496610, 36736316]; CSNK2A3 (BioGRID) [PMID 36736316]; CSNK2B (BioGRID) [PMID 35271311]; CTCF (BioGRID) [PMID 35271311]; CTNNB1 (BioGRID) [PMID 35271311]; CUL3 (BioGRID) [PMID 35563538]; CUL4A (IntAct/BioGRID) [PMID 26496610]; CYLD (BioGRID) [PMID 27591049]; DCC (IntAct/BioGRID) [PMID 20434207]; DDRGK1 (BioGRID) [PMID 32807901]; DDX24 (IntAct/BioGRID/HPRD) [PMID 16169070]; DDX3X (IntAct/BioGRID) [PMID 15047060, 18628297, 29395067, 35831314]; DDX5 (IntAct) [PMID 15047060]; DDX6 (BioGRID) [PMID 35271311]; DDX60 (IntAct/BioGRID) [PMID 30833792]; DEGS1 (IntAct) [PMID 17353931]; DHRS2 (IntAct) [PMID 15047060]; DIMT1 (IntAct/BioGRID) [PMID 26496610]; DOT1L (BioGRID) [PMID 35850772]; DRG1 (BioGRID) [PMID 35271311]; DYNC1LI1 (BioGRID) [PMID 22863883]; DYRK3 (IntAct/BioGRID) [PMID 32707033]; E2F1 (BIND) [PMID 12808131]; EBNA1BP2 (IntAct/BioGRID) [PMID 26496610].
EIF3E interacts with EEF1B2 (IntAct) [PMID 15047060]; EFTUD2 (BioGRID) [PMID 28515276]; EIF1B (IntAct/BioGRID) [PMID 17353931]; EIF2S3 (BioGRID) [PMID 35271311]; EIF3A (IntAct/DIP/BioGRID/HPRD) [PMID 9822659, 11590142, 14519125, 17353931, 17403899, 18599441 and 10 more]; EIF3B (IntAct/DIP/BioGRID/HPRD) [PMID 9822659, 14519125, 15047060, 17403899, 18599441, 18628297 and 8 more]; EIF3C (IntAct/DIP/BioGRID/HPRD) [PMID 9822659, 10504338, 14519125, 15047060, 17403899, 18599441 and 9 more]; EIF3CL (IntAct/BioGRID) [PMID 22863883, 26344197, 28514442, 33961781]; EIF3D (IntAct/DIP/BioGRID/HPRD) [PMID 9822659, 14519125, 15047060, 17403899, 18599441, 20890303 and 10 more]; EIF3F (IntAct/DIP/BioGRID/HPRD) [PMID 9822659, 14519125, 17403899, 18599441, 19615732, 22939629 and 9 more]; EIF3G (IntAct/DIP/BioGRID/HPRD) [PMID 9822659, 14519125, 17403899, 18599441, 22939629, 24981860 and 7 more]; EIF3H (IntAct/DIP/BioGRID/HPRD) [PMID 9822659, 14519125, 17403899, 18599441, 19615732, 22863883 and 11 more]; EIF3I (IntAct/DIP/BioGRID/HPRD) [PMID 9822659, 14519125, 15047060, 17403899, 18599441, 22939629 and 7 more]; EIF3J (IntAct/DIP/BioGRID/HPRD) [PMID 9822659, 14519125, 17403899, 18599441, 23623729, 26496610 and 1 more]; EIF3K (IntAct/DIP/BioGRID/HPRD) [PMID 14519125, 15047060, 17403899, 18599441, 19748344, 22863883 and 9 more]; EIF3L (IntAct/DIP/BioGRID/HPRD) [PMID 11590142, 17403899, 18599441, 19748344, 22863883, 22939629 and 7 more]; EIF3M (IntAct/DIP/BioGRID) [PMID 15047060, 17403899, 18599441, 22939629, 23623729, 24981860 and 7 more]; EIF4A1 (IntAct/BioGRID) [PMID 26496610, 28514442, 33961781]; EIF4A2 (IntAct/BioGRID) [PMID 15047060, 24981860, 29395067]; EIF4B (BioGRID) [PMID 29228324]; EIF4E (IntAct/BioGRID) [PMID 24981860]; EIF4EBP1 (BioGRID) [PMID 24981860]; EIF4EBP2 (BioGRID) [PMID 24981860]; EIF4ENIF1 (BioGRID) [PMID 24981860]; EIF4G1 (IntAct/BioGRID) [PMID 24248602, 24981860, 26496610].
EIF3E interacts with EIF4G2 (IntAct/BioGRID) [PMID 26496610]; EIF4G3 (BioGRID) [PMID 24981860]; EIF5 (BioGRID) [PMID 35271311]; EIF6 (IntAct) [PMID 17353931]; EMC4 (BioGRID) [PMID 27342126]; ENO1 (IntAct) [PMID 15047060]; EP300 (BioGRID) [PMID 33742100]; EPAS1 (IntAct/HPRD) [PMID 17324924]; EPN2 (IntAct/BioGRID) [PMID 32296183]; ERI1 (IntAct/BioGRID) [PMID 26496610]; ESR1 (IntAct/BioGRID) [PMID 31527615]; ESR2 (BioGRID) [PMID 29509190]; EZH2 (BioGRID) [PMID 36517590]; FARSB (IntAct) [PMID 15047060]; FAU (IntAct/BioGRID) [PMID 26496610]; FBXL6 (IntAct/BioGRID) [PMID 26496610]; FBXO6 (BioGRID) [PMID 22268729]; FBXW7 (IntAct/BioGRID) [PMID 20890303]; FHIP2B (IntAct) [PMID 34882091]; FN1 (BioGRID) [PMID 19738201]; FZR1 (BioGRID) [PMID 33306668]; G3BP1 (IntAct/BioGRID) [PMID 26777405, 34901782]; G3BP2 (BioGRID) [PMID 35271311]; GAPDH (IntAct) [PMID 15047060]; GBF1 (BioGRID) [PMID 31519766].
EIF3E interacts with GNAI2 (IntAct) [PMID 15047060]; GNL3 (IntAct/BioGRID) [PMID 26496610]; GOLPH3 (IntAct/BioGRID) [PMID 26496610]; GPAA1 (IntAct/BioGRID/HPRD) [PMID 16169070]; GPBP1L1 (IntAct/BioGRID/HPRD) [PMID 16189514, 28514442, 33961781]; GPRASP2 (BioGRID) [PMID 24778252]; GSPT1 (BioGRID) [PMID 35271311]; GTPBP1 (IntAct/BioGRID) [PMID 26496610]; GTPBP4 (IntAct/BioGRID) [PMID 26496610]; H2AC4 (BioGRID) [PMID 27248496]; H2AC8 (BioGRID) [PMID 27248496]; H2BC10 (IntAct) [PMID 15047060]; H2BC4 (IntAct) [PMID 15047060]; H2BC6 (IntAct) [PMID 15047060]; H2BC7 (IntAct) [PMID 15047060]; H2BC8 (IntAct) [PMID 15047060]; H4C1 (BioGRID) [PMID 27248496]; H4C11 (BioGRID) [PMID 27248496]; H4C12 (BioGRID) [PMID 27248496]; H4C13 (BioGRID) [PMID 27248496]; H4C14 (BioGRID) [PMID 27248496]; H4C15 (BioGRID) [PMID 27248496]; H4C16 (BioGRID) [PMID 27248496]; H4C2 (BioGRID) [PMID 27248496]; H4C3 (BioGRID) [PMID 27248496].
EIF3E interacts with H4C4 (BioGRID) [PMID 27248496]; H4C5 (BioGRID) [PMID 27248496]; H4C6 (BioGRID) [PMID 27248496]; H4C8 (BioGRID) [PMID 27248496]; H4C9 (BioGRID) [PMID 27248496]; HAP1 (IntAct/BioGRID/HPRD) [PMID 16169070]; HAPSTR1 (BioGRID) [PMID 35776542]; HAX1 (HPRD) [PMID 16343815]; HDAC4 (BioGRID) [PMID 27684187]; HERC2 (IntAct/BioGRID) [PMID 25476789, 29426014, 30279242]; HEXIM1 (BioGRID) [PMID 29845934]; HLA-A (IntAct) [PMID 32814053]; HMGB2 (BioGRID) [PMID 35271311]; HNF1A (BIND) [PMID 14988562]; HNF4A (BIND) [PMID 14988562]; HNRNPA1 (IntAct) [PMID 15047060]; HNRNPA2B1 (IntAct) [PMID 15047060]; HNRNPD (IntAct) [PMID 15047060]; HNRNPH1 (IntAct) [PMID 15047060]; HNRNPU (IntAct/BioGRID) [PMID 26496610]; HP1BP3 (IntAct/BioGRID) [PMID 26496610]; HSP90AA1 (IntAct) [PMID 15047060]; HSP90AB1 (IntAct) [PMID 15047060]; HSPA1A (BioGRID) [PMID 32687490]; HSPA1B (BioGRID) [PMID 32687490].
EIF3E interacts with HSPA7 (BioGRID) [PMID 32687490]; HSPA8 (IntAct) [PMID 15047060]; HSPD1 (IntAct) [PMID 15047060]; HTRA4 (IntAct/BioGRID) [PMID 31470122]; HUWE1 (BioGRID) [PMID 25147182]; IBTK (IntAct/BioGRID) [PMID 26496610]; ICAM1 (BioGRID) [PMID 23463506]; IFIT1 (BioGRID/HPRD) [PMID 10644362]; IGF2BP1 (IntAct/BioGRID) [PMID 26496610]; IGSF8 (BioGRID) [PMID 23463506]; ILF3 (IntAct/BioGRID) [PMID 26496610]; ISCA2 (IntAct/BioGRID) [PMID 32296183]; ITGA4 (BioGRID) [PMID 22623428]; JUN (IntAct) [PMID 25609649]; KAT5 (IntAct) [PMID 32814053]; KIF14 (BioGRID) [PMID 31586073]; KIF23 (BioGRID) [PMID 31586073]; KLF16 (IntAct/BioGRID) [PMID 35140242]; KLF8 (IntAct/BioGRID) [PMID 35140242]; KPNB1 (IntAct) [PMID 15047060]; KPRP (IntAct/BioGRID) [PMID 32296183]; KRAS (BioGRID) [PMID 27684187]; L1TD1 (IntAct) [PMID 25702638]; LARP1 (BioGRID) [PMID 22863883]; LCK (IntAct) [PMID 15047060].
EIF3E interacts with LGALS9 (BioGRID) [PMID 31995728]; LINC01554 (BioGRID) [PMID 30809309]; LMO3 (IntAct) [PMID 32814053]; LRPPRC (IntAct) [PMID 15047060]; LSG1 (IntAct/BioGRID) [PMID 26496610]; MAGED1 (IntAct/BioGRID) [PMID 17353931]; MAK (IntAct/BioGRID) [PMID 32707033]; MAPK1IP1L (BioGRID) [PMID 21516116]; MAPT (IntAct) [PMID 26269332, 35063084]; MECOM (BioGRID) [PMID 30462309]; MEPCE (BioGRID) [PMID 29845934]; METAP2 (BioGRID) [PMID 35271311]; MIIP (IntAct/BioGRID) [PMID 32296183]; MINDY4 (BioGRID) [PMID 29795372]; MME (IntAct) [PMID 15047060]; MRNIP (IntAct/BioGRID) [PMID 32296183]; MSI2 (BioGRID) [PMID 34133714]; MYC (IntAct/BioGRID) [PMID 17314511, 29467282, 35013218, 36424410]; MYL12A (IntAct) [PMID 15047060]; MYL6 (IntAct) [PMID 15047060]; NAP1L4 (BioGRID) [PMID 22939629]; NAT10 (IntAct/BioGRID) [PMID 26496610]; NCAPH (BioGRID) [PMID 35271311]; NCL (IntAct) [PMID 15047060]; NCOA3 (IntAct/BioGRID) [PMID 20890303].
EIF3E interacts with NDRG1 (IntAct/BioGRID/HPRD) [PMID 17220478]; NIP7 (BioGRID) [PMID 26344197]; NOP2 (IntAct/BioGRID) [PMID 26496610]; NPM1 (IntAct/BioGRID) [PMID 15047060, 21988832, 23402259, 26496610]; NR2C2 (BioGRID) [PMID 30463901]; NSF (IntAct/BioGRID/HPRD) [PMID 16169070]; NTRK1 (BioGRID) [PMID 25921289]; NUAK1 (IntAct/BioGRID) [PMID 32707033]; NUDCD2 (BioGRID) [PMID 32665550]; NUMA1 (BioGRID) [PMID 26344197]; NUPR1 (BioGRID) [PMID 32780723]; OCRL (IntAct/BioGRID) [PMID 27173435]; ODF2 (IntAct) [PMID 35709258]; OGT (BioGRID) [PMID 32994395]; OTUD4 (BioGRID) [PMID 31138677]; PAK1 (IntAct/DIP) [PMID 17389360]; PARP1 (BioGRID) [PMID 35013556]; PCBP1 (BioGRID) [PMID 27684187]; PCBP3 (BioGRID) [PMID 33961781]; PER2 (BioGRID) [PMID 35122331]; PHB1 (IntAct) [PMID 15047060]; PHIP (IntAct/BioGRID) [PMID 26496610]; PIH1D1 (BioGRID) [PMID 28515276]; PLA2G4A (IntAct/BioGRID) [PMID 26496610]; PLEKHA4 (BioGRID) [PMID 31091453].
EIF3E interacts with PML (IntAct) [PMID 10504338]; PNO1 (IntAct/BioGRID) [PMID 26496610]; POLR2C (BioGRID) [PMID 18562274]; POLRMT (IntAct/BioGRID) [PMID 26496610]; PPAN (IntAct/BioGRID) [PMID 26496610]; PPP6C (IntAct/BioGRID) [PMID 26496610]; PRDM16 (BioGRID) [PMID 30462309]; PRKAB1 (IntAct) [PMID 17353931]; PRKCA (IntAct) [PMID 32814053]; PRKCZ (BioGRID) [PMID 29491746]; PRKN (BioGRID) [PMID 35256949, 35509820]; PRMT1 (BioGRID) [PMID 34728620]; PRPF31 (BioGRID) [PMID 34133714]; PRPF8 (BioGRID) [PMID 28515276]; PRRC2A (BIND/IntAct/BioGRID/HPRD) [PMID 14667819]; PRRC2B (IntAct/BioGRID) [PMID 26496610, 28514442, 33961781]; PSIP1 (IntAct/BioGRID) [PMID 26496610]; PSMC6 (IntAct/BioGRID) [PMID 20890303]; PSMD12 (IntAct/BioGRID) [PMID 20890303, 26344197, 28514442, 33961781]; PSPC1 (BioGRID) [PMID 35271311]; PTPN22 (BioGRID) [PMID 27432908]; RAB5A (IntAct/BioGRID) [PMID 31980649]; RACK1 (IntAct/BioGRID) [PMID 15047060, 22863883, 35271311]; RAF1 (IntAct) [PMID 37045861]; RAN (IntAct) [PMID 15047060].
EIF3E interacts with RARA (BioGRID) [PMID 21988832, 23402259, 26496610]; RBM39 (BioGRID) [PMID 28302793]; RBM42 (BioGRID) [PMID 35271311]; RBM8A (BioGRID) [PMID 35271311]; RC3H2 (BioGRID) [PMID 30209976]; RECQL4 (BioGRID) [PMID 29229926]; RFC2 (IntAct/BioGRID) [PMID 26496610]; RGS2 (IntAct/BioGRID) [PMID 17353931]; RIOK1 (BioGRID) [PMID 21081503]; RIOX2 (IntAct/BioGRID) [PMID 26496610]; RNF4 (BioGRID) [PMID 29180619]; RPL10 (IntAct/BioGRID) [PMID 26496610]; RPL10A (IntAct/BioGRID) [PMID 26496610]; RPL11 (IntAct/BioGRID) [PMID 15047060, 26496610, 35271311]; RPL12 (IntAct/BioGRID) [PMID 26496610]; RPL13 (IntAct/BioGRID) [PMID 26496610]; RPL13A (IntAct/BioGRID) [PMID 26496610]; RPL15 (IntAct/BioGRID) [PMID 26496610]; RPL17 (IntAct/BioGRID) [PMID 26496610]; RPL18 (IntAct) [PMID 15047060]; RPL18A (IntAct/BioGRID) [PMID 26496610]; RPL19 (IntAct/BioGRID) [PMID 26496610]; RPL21 (IntAct/BioGRID) [PMID 26496610]; RPL22 (IntAct/BioGRID) [PMID 15047060, 26496610]; RPL23 (IntAct/BioGRID) [PMID 26496610].
EIF3E interacts with RPL23A (IntAct/BioGRID) [PMID 26496610]; RPL27 (IntAct/BioGRID) [PMID 26496610]; RPL27A (IntAct/BioGRID) [PMID 26496610]; RPL3 (IntAct/BioGRID) [PMID 26496610]; RPL32 (IntAct/BioGRID) [PMID 26496610]; RPL37A (IntAct/BioGRID) [PMID 26496610]; RPL38 (IntAct/BioGRID) [PMID 26496610]; RPL4 (IntAct/BioGRID) [PMID 26496610]; RPL5 (IntAct/BioGRID) [PMID 26496610, 35271311]; RPL6 (IntAct/BioGRID) [PMID 26496610]; RPL7 (IntAct) [PMID 15047060]; RPL7A (IntAct/BioGRID) [PMID 15047060, 26496610]; RPL8 (IntAct/BioGRID) [PMID 26496610]; RPLP0 (IntAct/BioGRID) [PMID 15047060, 26496610]; RPLP1 (IntAct) [PMID 15047060]; RPS10 (IntAct/BioGRID) [PMID 15047060, 22863883, 26496610]; RPS11 (IntAct/BioGRID) [PMID 26496610, 35271311]; RPS12 (IntAct/BioGRID) [PMID 15047060, 22863883, 26496610]; RPS13 (IntAct/BioGRID) [PMID 15047060, 26496610]; RPS14 (IntAct/BioGRID) [PMID 26496610]; RPS15 (IntAct/BioGRID) [PMID 26496610]; RPS15A (IntAct/BioGRID) [PMID 26496610]; RPS16 (IntAct/BioGRID) [PMID 26496610, 35271311]; RPS18 (IntAct/BioGRID) [PMID 15047060, 22863883, 26496610]; RPS19 (IntAct/BioGRID) [PMID 15047060, 22863883, 26496610].
EIF3E interacts with RPS2 (IntAct/BioGRID) [PMID 22863883, 26496610]; RPS20 (IntAct/BioGRID) [PMID 22863883, 26496610]; RPS21 (IntAct/BioGRID) [PMID 26496610]; RPS23 (BioGRID) [PMID 22863883]; RPS24 (IntAct/BioGRID) [PMID 15047060, 26496610]; RPS25 (BioGRID) [PMID 22863883]; RPS27 (IntAct/BioGRID) [PMID 26496610]; RPS28 (BioGRID) [PMID 22863883]; RPS29 (IntAct/BioGRID) [PMID 26496610]; RPS3 (IntAct/BioGRID) [PMID 22863883, 26496610]; RPS3A (IntAct/BioGRID) [PMID 15047060, 22863883, 26496610]; RPS4X (IntAct/BioGRID) [PMID 15047060, 26496610]; RPS6 (IntAct/BioGRID) [PMID 26496610]; RPS7 (IntAct/BioGRID) [PMID 15047060, 26496610]; RPS8 (IntAct/BioGRID) [PMID 15047060, 22863883, 26496610]; RPS9 (IntAct/BioGRID) [PMID 15047060, 22863883]; RPSA (IntAct/BioGRID) [PMID 15047060, 26496610, 34133714]; RSPH9 (IntAct/BioGRID) [PMID 26186194, 28514442]; RUNDC3A (IntAct/BioGRID/HPRD) [PMID 16189514, 25416956, 32296183]; SAP18 (IntAct/BioGRID) [PMID 17353931]; SCYL1 (IntAct/BioGRID) [PMID 32707033]; SETDB1 (IntAct) [PMID 32814053]; SHBG (BioGRID) [PMID 15862967]; SIRT7 (BioGRID) [PMID 22586326]; SLC16A11 (IntAct) [PMID 28666119].
EIF3E interacts with SLFN11 (BioGRID) [PMID 33863777]; SMAD9 (IntAct/BioGRID/HPRD) [PMID 15231748]; SMARCA5 (IntAct/BioGRID) [PMID 26496610]; SMURF1 (BioGRID) [PMID 23184937, 34662580]; SMURF2 (IntAct) [PMID 18157088]; SNW1 (IntAct) [PMID 20467437]; SOD1 (IntAct/BioGRID) [PMID 29128334]; SPATS2L (IntAct/BioGRID) [PMID 26496610]; SRP19 (BioGRID) [PMID 35271311]; SRP68 (BioGRID) [PMID 35271311]; SRP72 (BioGRID) [PMID 35271311]; SRP9 (BioGRID) [PMID 35271311]; SRPK1 (IntAct/BioGRID) [PMID 26496610]; SSRP1 (IntAct) [PMID 15047060]; STAU1 (BioGRID) [PMID 23125841, 30948266]; STIP1 (BioGRID) [PMID 33239621]; SUPT16H (IntAct/BioGRID) [PMID 26496610]; SUPT4H1 (BioGRID) [PMID 26344197]; SWSAP1 (IntAct) [PMID 31665741]; TAF1 (BIND) [PMID 12808131]; TAGLN (IntAct) [PMID 32774160]; TBC1D16 (IntAct/BioGRID) [PMID 26496610]; TIPARP (BioGRID) [PMID 35439318]; TMPO (BioGRID) [PMID 28902428]; TNFRSF14 (IntAct) [PMID 17353931].
EIF3E interacts with TNPO1 (IntAct) [PMID 15047060]; TOP2A (IntAct/BioGRID) [PMID 26496610]; TOP2B (IntAct/BioGRID) [PMID 26496610]; TP53 (BioGRID) [PMID 29653964]; TPT1 (IntAct) [PMID 27607350]; TRAF6 (IntAct) [PMID 17353931]; TRIM27 (IntAct/BioGRID/HPRD) [PMID 10504338]; TRIM55 (BioGRID) [PMID 18157088]; TRIM63 (IntAct/BioGRID) [PMID 18157088]; TRIM67 (BioGRID) [PMID 36215168]; TRMT112 (IntAct/BioGRID) [PMID 26496610]; TUBA1A (IntAct) [PMID 15047060]; TUBB (IntAct) [PMID 15047060]; UBB (IntAct) [PMID 15047060]; UBE2M (BioGRID) [PMID 28581483]; UBQLN2 (BioGRID) [PMID 30442662]; UFL1 (BioGRID) [PMID 32807901]; UNK (BioGRID) [PMID 25737280]; USP20 (IntAct/BioGRID) [PMID 19615732]; UTP18 (IntAct/BioGRID) [PMID 26496610]; UTP25 (BioGRID) [PMID 26344197]; VCAM1 (IntAct/BioGRID) [PMID 19738201, 22623428]; VDAC1 (IntAct) [PMID 15047060]; VDAC2 (IntAct) [PMID 15047060]; VDAC3 (IntAct) [PMID 15047060].
EIF3E interacts with VIM (IntAct) [PMID 15047060]; VIRMA (BioGRID) [PMID 29507755]; VPS33A (BioGRID) [PMID 29778605]; WDR5 (BioGRID) [PMID 33022573]; WDR76 (BioGRID) [PMID 27248496]; WWP2 (BioGRID) [PMID 31048545]; XPO1 (BioGRID) [PMID 26673895]; YAP1 (BioGRID) [PMID 27684187]; YBX1 (IntAct) [PMID 15047060]; YWHAE (BioGRID) [PMID 20462248]; YWHAG (IntAct) [PMID 32814053]; ZDHHC17 (IntAct/BioGRID) [PMID 24705354]; ZNF48 (IntAct/BioGRID) [PMID 32296183]; ZNF598 (BioGRID) [PMID 28685749]; ZNF622 (IntAct/BioGRID) [PMID 26496610]; ZNF746 (BioGRID) [PMID 25315684]; ZRANB1 (BioGRID) [PMID 35944360].
EIF3E is in a complex with EIF3A (IntAct/CORUM) [PMID 14519125, 14681455, 16920360, 17322308]; EIF3B (IntAct/CORUM) [PMID 14519125, 14681455, 16920360, 17322308]; EIF3C (IntAct/CORUM) [PMID 14519125, 14681455, 16920360, 17322308]; EIF3D (IntAct/CORUM) [PMID 14519125, 14681455, 16920360, 17322308]; EIF3F (IntAct/CORUM) [PMID 14519125, 14681455, 16920360, 17322308]; EIF3G (IntAct/CORUM) [PMID 14519125, 14681455, 16920360, 17322308]; EIF3H (IntAct/CORUM) [PMID 14519125, 14681455, 16920360, 17322308]; EIF3I (IntAct/CORUM) [PMID 14519125, 14681455, 16920360, 17322308]; EIF3J (IntAct/CORUM) [PMID 14519125, 14681455, 16920360, 17322308]; EIF3K (IntAct/CORUM) [PMID 14519125, 14681455, 16920360, 17322308]; EIF3L (IntAct/CORUM) [PMID 14519125, 14681455, 16920360, 17322308]; EIF3M (IntAct/CORUM) [PMID 14681455, 16920360, 17322308].